# ZNF483 (zinc finger protein 483)

Organism: Homo sapiens
Source: ChEA3 tissue library, heart
Content: genes co-expressed with the factor in samples of this tissue

Co-expressed genes (300):
HELB, SMG1P3, TMEM212, AGO3, ZNF141, ZNF26, KLRD1, ZBTB8B, NPFFR1, ASB3, SLC60A2, HNRNPA1P54, SAG, ATAD2B, GDAP2, ZNF460, RP11-169L17.3, TMEM213, PDE6A, CA5A, BIRC6, ZNF788P, AL023806.1, ZNF562, CEP350,
MYO9A, TNRC6B, CTCFL, HERC1, ZNF426, SCAF8, ZNF268, RP11-536C10.3, C8orf34, KIR3DX1, ZNF81, ZNF595, REV3L, ZBTB25, ZNF91, RP11-648O15.1, PCDHA4, RP11-709A23.2, OR7D2, CYB5R5, ARL17B, STK3, C6orf163, WDFY3, DENND4C,
AKR1B15, SMG1P1, BMP2KL, RP11-454F8.2, SPATA6L, INO80D, HTN3, ZNF431, ZNF445, PCDHGB8P, FAM227A, CDKL5, RP11-9J18.1, GYG2P1, EFCAB6, MDM4, CCDC122, ZNF430, ASH1L, ZNF708, RP1-76C18.1, SMG1P5, ZNF283, PHC3, FAM135A,
AC010287.1, ZNF543, ZNF546, ZNF793, LRRTM2, FAM221A, ZNF805, ZNF527, ZBED6, ZNF333, RPS20P22, SMAD2, RP11-474L11.5, BDP1, GLIPR1L2, AC007256.5, CNKSR3, NBEAL1, RALGAPA1, RAPGEF6, TBC1D8B, KYNU, MRPS17P1, LY9, LINC02898,
ERCC6L2, ZNF493, POU5F2, ADGRD2, MYCBP2, TBC1D32, CRX, ZNF674, RP11-315D13.1, ZNF680, TRPM7, LRRC57, CENPC, CCDC30, UBR5, TCEANC2, N4BP2L2, KMT2C, CYP4F8, ZNF429, C4BPB, APOL4, AC010886.2, VPS13B, ARFGEF1,
SLC52A1, OTULIN, MTRFR, GPR82, MTO1, KIF6, BMPR1AP1, CDKAL1, MKLN1, YWHAQP5, CFAP54, RP11-631M6.3, MKRN5P, RP11-44F14.1, RICTOR, SETX, MESTP1, RP11-47I22.4, CEP192, UBN2, RP11-687F6.4, ZBTB8A, METTL25, AL365202.1, SPG11,
ZDHHC15, ITK, RPL12P20, KCNG4, SHISA9, ICE2, ZNF451, IL12RB1, HSPE1P11, GK5, MBD5, ERVW-1, PCDHGA9, CHD6, SIDT1, ZNF737, PCDHGA8, RP11-362F19.2, RP11-229P13.2, ZNF44, BLTP1, SPATA6, ZNF208, C15orf40, ZNF254,
SMG1, ZNF407, MAP3K4, MEFV, LNPEP, AC005086.3, RP11-58E21.1, RP11-329J18.4, ATP8A2P2, PTPRG, ZNF726, ATM, MRPL42, BCL2L14, CTB-159G17.4, NCMAP, BNIP3P37, AC073333.1, PPP1R9A, RALGAPA1P1, CHD9, ZNF776, ZNF250, SPIB, IDO2,
ZNF791, PRSS48, RP11-455G16.1, FGD4, HINFP, ZNF721, DMD, ZNF101, SHPRH, CIMIP5, HECTD1, PCDHGA6, ZKSCAN3, FANCC, ZBTB20, RANBP2, IYD, SIGLEC15, ZNF780B, GPR137C, MPV17L, PCDHGA5, RP11-397P13.6, MAS1, USP8,
VWA5B1, ZNF519, MLH3, RP11-274B21.1, PCDH9, ZNF37BP, SYNE2, RP11-15J10.8, ZNF549, AC009967.3, IRGM, ZSCAN30, MAGEB10, PLCG2, ZFP14, RP11-767N6.2, ZC3H11D, ZNF557, ZNF782, FCRL2, LPP, RP11-177N22.2, PCNX1, CCSER1, MTRNR2L1,
ZNF551, PCDHGB3, PCDHGB9P, KLF8, KRABD5, NOL9, SSTR2, SENP7, CCL22, EPPIN, RP11-176H8.1, RP11-98J23.1, ARID2, RP4-701O16.5, ACP7, TPST2P1, SLC37A2, ANKRD36C, ZNF772, MTPAP, CCDC144A, GPATCH2L, HSPD1P11, ZNF17, TMEM33,
RP11-16E23.4, DOCK8-AS1, NCKAP5, DDX6, OPRD1, TUT4, BRAF, PUS7L, CREG2, ZNF780A, CEP43, KIAA2012, SFMBT2, RP5-1198O20.5, RAPGEF2, ANKAR, RNF138P1, FCAR, RALGAPA2, LCLAT1, ZNF490, PCDHB11, LIFR, CCDC144BP, PABPC1P11
